Organism: Candida dubliniensis CD36
Source: Gene Ontology annotations
Aspect: biological process
Evidence codes: IEA electronic annotation

Genes annotated directly (1):
- CD36_70480 (fluoride transporter): acts upstream of or within, IEA

GO term: fluoride export across plasma membrane
The directed movement of fluoride ions from inside of a cell, across the plasma membrane and into the extracellular region.
Identifier: GO:0140116
Parent terms: is a export across plasma membrane; is a fluoride transmembrane transport
